IL21-AS1
Homo sapiens, Enrichr library lncHUB lncRNA Co-Expression

Set type: genes whose expression correlates most with the named gene across public RNA-seq samples
Resource: https://amp.pharm.mssm.edu/lnchub/

Genes (100):
GPR65, KLRK1, ABI3, LGI4, TIGIT, SLAMF7, GZMH, BTN3A1, CCL5, IL10RA, APOBEC3H, WIPF1, HLA-DOA, SLC15A4, LAX1, P2RY10, SLAMF8, CD40LG, IL21R, PDCD1, PYHIN1, GIMAP1-GIMAP5, GBP1, ITK, HLA-DRA,
HLA-DQA1, CCR4, SIGLEC10, LILRB4, HSFY2, SLC2A5, SOD2, KRABD3, INSIG2, HCLS1, LY9, TNFRSF9, GIMAP5, FASLG, ARHGAP25, APOL3, CXCL9, TCAF2C, FCGR3A, MAP3K7CL, SLC39A14, ICOS, APOBEC3G, CXCR6, CD27,
SIRPG, IKZF3, CCR5, RHOBTB1, GBP2, IL2RB, ZNF831, CXCR3, GIMAP2, C1QC, CD6, PRF1, SAMD3, IL12RB1, TRIM24, C1QB, SP140, FCRL6, LILRB1, ZNF80, JAK3, BTN3A2, HLA-DPB1, HLA-DPA1, HLA-DQA2,
CALHM6, GIMAP7, GZMK, IFNG, CD28, GIMAP4, IL21, HSFY1, NR1H3, ENPP3, CRTAM, SNX10, HILPDA, LAG3, PLA2G2D, NKG7, TCAF2, KLRC4-KLRK1, LAP3, CD40, TBX21, CD53, CD86, CD48, SLAMF6
